Set: CLOFIBRATE
Species: Homo sapiens
Database: Harmonizome dataset DGIdb Drug Targets 2026
Description: A carboxylic ester that is the ethyl ester of clofibric acid. (Chemical Entities of Biological Interest Ontology, CHEBI_3750)
Link: https://dgidb.org/results?searchType=drug&searchTerms=CLOFIBRATE
Set type: drug
Association: protein-drug associations by data aggregation and curation
Measurement: association by data aggregation

Genes (14):
FABP1 SCD CFL1 PPARA JUN LPL SLC2A4 SLCO1B1 CDK1 TP53 CYP2C19 CYP1A2 CYP2D6 CYP3A4
